Newcastle disease virus (STRAIN TEXAS G.B./48): curated Gene Ontology annotations
Source: UniProt-GOA
Evidence codes: ISS sequence or structural similarity

exo-alpha-sialidase activity (molecular function, GO:0004308)
- HN (Hemagglutinin-neuraminidase): enables, ISS

host cell plasma membrane (cellular component, GO:0020002)
- HN: located in, ISS

virion membrane (cellular component, GO:0055036)
- HN: located in, ISS
